Organism: Bos taurus
Source: Gene Ontology annotations
Aspect: biological process
Evidence codes: IEA electronic annotation; ISS sequence or structural similarity

Genes annotated directly (1):
- GPR183 (G protein-coupled receptor 183): involved in, ISS; IEA

GO term: regulation of astrocyte chemotaxis
Any process that modulates the frequency, rate or extent of astrocyte chemotaxis.
Identifier: GO:2000458
Parent terms: is a regulation of chemotaxis; is a regulation of glial cell migration
Regulates: regulates astrocyte chemotaxis
